# CPEB1 (cytoplasmic polyadenylation element binding protein 1)

Organism: Homo sapiens
Source: ChEA3 tissue library, colon
Content: genes co-expressed with the factor in samples of this tissue

Co-expressed genes (300):
GCM1 DAW1 EMX2 MLLT3 KCNJ3 BTN3A2 CADM1 MARCHF6 KCNJ2 GMFB DPPA4 ABC7-42418200C9.1 KLLN ZNF302 AXL GSG1L SRGAP2B FGF23 PLEKHA3 EIF4HP1 AC068657.2 RPL21P75 OR1C1 RP4-559A3.7 EBF1
TFAP2C SLITRK2 RP1-4G17.5 USP17L5 KBTBD6 USP17L27 USP17L28 USP17L29 USP17L30 AC016739.2 NCALD CT55 AC127070.1 APOOL RP11-1275J23.3 DNAJB5P1 EEF1A1P5 RP11-64B16.2 NPM1P27 CELF4 JADE1 HNRNPH1P3 YWHAQP9 RNF152P1 RP11-1J11.1
HMGB3P9 OR13C6P CTD-2008P7.7 RPL23AP33 CTD-2335O3.2 RP11-731D1.1 PRR13P5 SAMD3 AF238378.7 OR2T4 MYO3A NDUFA5P11 KRT18P13 MRGPRG AC097721.1 RP11-293F5.8 RP11-81M19.1 RP11-111A24.2 RP11-191A15.1 AC073610.5 KRT8P3 PAPPA2 HAUS1P3 RP11-261C10.8 RP11-616M17.1
BAG4 H4C13 CKS1BP6 RAB12 HMGN2P13 NUDT4B NUDT4P2 RP11-84C10.1 CTAGE3P H4C4 OR4K11P RP3-431P23.2 IGBP1P5 RP11-684B20.1 AC005943.2 FKBP9P1 DOCK7 MPTX1 HMGB1P13 OR4K8P EIF4A1P11 OR52W1 H3C3 MAPK9 RP11-475C16.1
H2AC8 PKNOX2 RP11-163O19.3 RP11-452D12.1 OR4C4P KB-288A10.17 CST13P PRSS48 SAMM50P1 RREB1 MTRNR2L4 OR52U1P RP11-382B18.3 OR4A4P RP11-583F24.4 RP11-486E2.1 BROX AC026271.5 RPL7AP8 GAS2L1P2 OR52T1P IRF2BPL NABP1 RPSAP36 AC083899.1
RP11-546B8.3 UPF3AP2 FEM1AP3 ZNF414 RP1-179P9.3 NANS NEUROD1 GS1-388B5.4 RP11-108A14.2 ZFP91-CNTF CCDC89 TLN2 RP11-419C19.3 ELOA3BP TRIM75 PCMTD1P2 TCEA3 CTA-246H3.11 OR2T35 LRRC69 RPS6KA6 SLC25A48 FOXP1 SNX18P13 RP11-574F21.3
AMY2A MIA3 AIMP1P1 MC3R AC003045.1 RP1-232L22__B.1 RP11-117N2.2 CTB-158E9.2 USF1P1 AC026348.1 GPM6A OR8H3 RPL14P1 OR13C7 MTRNR2L12 RPL30P2 DDX10P2 OR5AK1P CNNM2 HNRNPA3P6 AC005077.8 GOLGB1 TRIM42 NDUFS5P1 CTD-2336O2.2
AL358113.1 RP11-361A23.3 ENPP7P6 RP11-665C14.1 PCDH9 RP11-667K14.8 RAF1P1 KMT5AP1 TRAPPC2P3 HEPACAM AC002486.2 RP1-28C20.1 CEACAMP4 LCE3C OR8U1 FHAD1 BCL11A IPO7P1 RP11-578F21.4 TPM3P7 OR2A3P FAM133DP RP11-379P1.4 NUTM2HP OR13J1
EMCN CHCHD4P3 DNMT3A LCLAT1 CTD-2528L19.4 GJD3 PHB1P12 CTD-2146O16.1 RP11-438O11.1 MTCO3P28 BMPR1B PTCD2P1 RP11-366M4.1 RP11-267N12.2 ZSCAN23 RP13-39P12.2 IFNNP AKAP9 AC000374.1 RP11-403E24.1 PCLO NOL4 HS3ST3B1 SBF1P1 GOLIM4
RP11-432M8.1 MRM3P1 MTCO1P28 CRACR2A RP11-71B7.1 RP3-406A7.5 GAPDHP54 OR4B2P CICP18 ANKHD1 AC084219.2 RP11-376N17.4 TMBIM7P RPL5P3 RP11-296O14.2 RPL22P11 FOXB1 HMGB1P41 SLITRK4 PAGE3 ARSDP1 TACC2 RP11-342A23.1 AC004062.2 ZIC5
MZT1P1 RP11-72M10.5 ARHGEF38 L34079.2 PCNT SPON1 UNC93B8 EEA1 CTD-2007F2.1 KRT19P1 CHMP4BP1 PPP1R12BP2 SMARCE1P1 CHCHD3P1 AC009491.1 OR10A4 CELF5 RP11-266I3.9 CCDC171 RPSAP12 RP11-195E2.1 GOLGA4 PCDHGA10 CTB-179I1.2 TPMTP3
OR13D3P CHD7 MCTP2 OR7E128P OSTCP8 FBXW7 RP3-455E7.1 TPM3P6 RPL7P14 TCEA1P2 RP11-38O23.4 RP11-15H7.2 AP000275.65 RPL36P2 SPECC1 ZNF733P PRRG3 ARHGEF9 SKA2P1 CCDC149 CTD-2193P3.1 CEP162 EXPH5 NEFMP1 RP4-620F22.3
